Organism: Homo sapiens
Source: Enrichr library Virus-Host PPI P-HIPSTer 2020
Set type: human proteins that interact, or are predicted to interact, with a virus or viral protein
Resource: http://phipster.org/

Genes (21):
- KIR3DS1 (killer cell immunoglobulin like receptor, three Ig domains and short cytoplasmic tail 1)
- GRB2 (growth factor receptor bound protein 2)
- STAT1 (signal transducer and activator of transcription 1)
- YWHAZ (tyrosine 3-monooxygenase/tryptophan 5-monooxygenase activation protein zeta)
- ARHGEF4 (Rho guanine nucleotide exchange factor 4)
- SFN (stratifin)
- H3-4 (H3.4 histone, cluster member)
- YWHAB (tyrosine 3-monooxygenase/tryptophan 5-monooxygenase activation protein beta)
- YWHAE (tyrosine 3-monooxygenase/tryptophan 5-monooxygenase activation protein epsilon)
- SRC (SRC proto-oncogene, non-receptor tyrosine kinase)
- CD8A (CD8 subunit alpha)
- NPM1 (nucleophosmin 1)
- YWHAQ (tyrosine 3-monooxygenase/tryptophan 5-monooxygenase activation protein theta)
- CTNNB1 (catenin beta 1)
- LILRB2 (leukocyte immunoglobulin like receptor B2)
- BRCA1 (BRCA1 DNA repair associated)
- ATM (ATM serine/threonine kinase)
- AP2A1 (adaptor related protein complex 2 subunit alpha 1)
- STAT3 (signal transducer and activator of transcription 3)
- YWHAH (tyrosine 3-monooxygenase/tryptophan 5-monooxygenase activation protein eta)
- YWHAG (tyrosine 3-monooxygenase/tryptophan 5-monooxygenase activation protein gamma)

Gene set: Human bocavirus isolate SH2 VP1
